# PHF6 K562

Organism: Homo sapiens
Source: ENCODE eCLIP, as collected in the RBP Gene Set Collection v1.0
Content: genes whose RNA carries reproducible eCLIP peaks of the protein in the named cell line

Bound RNAs (297):
DYRK1A, TMC6, ATP6V1G2-DDX39B, SKI, SNORD45B, NFIX, KPNA4, SNORD14C, SEC14L1, MAZ, SNORD61, CSNK1D, SF3B3, SNHG16, SNORA23, TIMM13, RPS13, SNORA41, YDJC, RABGGTB, SNORA12, CHD8, HNRNPF, SNORD24, SNORD3D,
FOXK2, CCAR1, PRRC2A, SNORD91A, YWHAZ, PRAME, RPL4, SNORD12B, SNORD11, ANKRD11, SNORA17A, NFIC, RILPL1, SNORD16, TMEM242, PHRF1, RNA5SP141, TRIM65, GUK1, SNORD8, OAZ1, RPL23A, GATA2-AS1, SNORD124, BBC3,
TTC3, SDC3, TNRC18, ISYNA1, SNORD14B, NCAPD2, SH2B1, CYBRD1, RPS20, COL18A1, CNOT6L, ARVCF, DANCR, CWF19L1, LSS, SNORD4A, BCR, HMGN2, SNHG4, MIR4449, SNORD118, ATP6V0E1, TERC, NACC1, SCARNA5,
SNORD14A, HSPA8, PHB2, SNORD63, TNKS, SNORD9, TUBA1C, LTBP4, MTCL2, IER2, LARP1, SNORD117, IPO7, SNORD101, STMN1, TMEM107, HSPA9, ARID3A, PFKL, CAPN15, GPI, TMEM74B, SCARNA7, NOP53, DGCR8,
ADARB1, TBC1D22A, UNKL, PIAS4, IKZF1, LMNB2, SYNCRIP, ZNF276, CTBP1, KMT5A, SNORD42B, FASTKD4, PUM1, RPS3, KLHL24, ICAM5, RPL37, TOM1, EGFL7, MVD, RPL7A, SNORD46, EIF4A1, RXRA, MIR17HG,
DDX5, SPI1, TSPEAR-AS1, TNPO2, SNORD92, CEP72, FASTK, EIF4A2, ATXN2, OVOL2, RNU6-9, SNORD96A, PLBD2, ZBTB7A, COX8A, PPP2R1A, SNORD63B, THAP9-AS1, TLE3, SNORA52, SNHG12, SNHG7, RNF187, SCARNA12, GAS5,
SCART1, RPS11, FAM229A, SNORD17, SNORD70B, SNORD36C, SEPTIN5, TFRC, AZU1, SRSF4, SDF4, SNORD2, EIF1AX, NEAT1, SNORD99, WDR4, EEF2, PHF2, KCNJ6, SNHG30, TSR1, SNORD3A, BCOR, RC3H2, TPTEP1,
PNPLA2, SNORA74D, SCARNA10, SNORA5C, SLC6A8, SNORD70, PRSS21, SNORD10, ACTB, HPCAL1, SNORD45C, GAS6, SNORD72, SMG1P3, BSG, ACADM, RPS8, SEMA4C, RREB1, HSPG2, ELF2, RNASET2, FBRSL1, SNORD91B, TRRAP,
ZFAS1, SNORD14D, SNORD37, LENG8, SNORD3B-1, GSE1, SNX5, DNM1, GHITM, DOT1L, KBTBD11-OT1, GRAPL-AS1, ABHD17A, NUCLEOLIN, NOP58, ENO1, SNORD1B, CBFA2T3, DAZAP1, FAM178B, PRDM10, MED24, UBAP2, RBMX, TAL1,
SNORD20, SNORA74B, SNORD98, ABO, ARHGEF10, SCARNA17, SNORD15B, RABL6, KLHDC4, SEC31A, SNHG19, PTTG1IP, PIP5K1C, SNORD23, TRIM28, ADAMTS14, SNORD4B, TGIF1, FLVCR2, SPPL2B, SNHG22, SNORD90, DDX39B, LINC00115, SNORD35B,
SNORD60, RPLP2, AGAP3, SCARNA9, SNORD121A, SATB2, SNORD54, SNORD1A, MIR3667HG, SNORD11B, DHRS3, WDR43, POLR2H, NCOR2, NOL4L, SCARNA2, DSCR4, ANP32A, ATG16L1, CUX1, PXMP2, H1-2, ZFPM1, SENP3-EIF4A1, TPM4,
RNU7-1, FASN, SNORD111, SNORD15A, SNORD7, MLXIP, HNRNPU, SNORA74A, CPNE7, PDLIM7, FZR1, MATR3, RPS12, EZH2, C12orf57, RANBP1, RACK1, ST6GAL1, EEF1B2, RNA5SP387, CEP295, SNORD18B
